Organism: Homo sapiens
Source: DisGeNET, all sources
Class: Disease or Syndrome

Score 0.3 or more (2):
GH1, REN

Score 0.1 to 0.3 (1):
COL4A3

Score below 0.1, mostly text-mined (6):
AVPR2, ACE, LCN2, APOL1, BTBD8, MIR146A

Disease: Azotemia
UMLS: C0242528
